GO term: 2-acylglycerol O-acyltransferase activity
Species: Rattus norvegicus
Database: Gene Ontology annotations
Description: Catalysis of the reaction: acyl-CoA + 2-acylglycerol = CoA + diacylglycerol.
Identifier: GO:0003846
Parent terms: is a acylglycerol O-acyltransferase activity
Aspect: molecular function
Evidence codes: IBA biological aspect of ancestor; IEA electronic annotation; ISO sequence orthology

Genes annotated directly (7):
- Dgat2 (diacylglycerol O-acyltransferase 2): enables, IEA; ISO
- Tmem68 (transmembrane protein 68): enables, ISO
- Lpgat1 (lysophosphatidylglycerol acyltransferase 1): enables, ISO
- Mogat1 (monoacylglycerol O-acyltransferase 1): enables, IEA; ISO
- Mogat3 (monoacylglycerol O-acyltransferase 3): enables, ISO
- Dgat1 (diacylglycerol O-acyltransferase 1): enables, IEA; ISO
- Mogat2 (monoacylglycerol O-acyltransferase 2): enables, IBA; IEA; ISO
